PRSS50 (Homo sapiens): relations recorded in curated interaction databases

PRSS50 interacts with ACAD10 (BioGRID) [PMID 33961781]; ACVR2A (BioGRID) [PMID 28650473]; ADAMTS1 (IntAct/BioGRID) [PMID 26186194, 28514442, 33961781]; CASP8 (IntAct/BioGRID) [PMID 25640309]; DHRS7B (BioGRID) [PMID 33961781]; DNAJA3 (BioGRID) [PMID 33961781]; DNAJC3 (BioGRID) [PMID 33961781]; EARS2 (BioGRID) [PMID 33961781]; ESR2 (IntAct/BioGRID) [PMID 25640309]; FASTKD1 (BioGRID) [PMID 33961781]; FECH (BioGRID) [PMID 33961781]; FKBP14 (IntAct/BioGRID) [PMID 26186194, 28514442, 33961781]; FOXF1 (BioGRID) [PMID 26186194, 33961781]; GNL3L (BioGRID) [PMID 26186194]; GPAA1 (IntAct/BioGRID) [PMID 26186194, 28514442]; HRAS (IntAct/BioGRID) [PMID 25640309]; HSPA5 (IntAct/BioGRID) [PMID 26186194, 28514442, 33961781]; KDELR2 (BioGRID) [PMID 33961781]; PIGK (BioGRID) [PMID 26186194]; PIGS (IntAct/BioGRID) [PMID 26186194, 28514442, 33961781]; PIGT (BioGRID) [PMID 26186194, 33961781]; PIGU (BioGRID) [PMID 26186194]; POGLUT3 (BioGRID) [PMID 33961781]; PRSS46P (BioGRID) [PMID 26186194, 28514442, 33961781]; RSAD1 (BioGRID) [PMID 33961781].
PRSS50 interacts with SAMHD1 (BioGRID) [PMID 33961781]; SFXN2 (BioGRID) [PMID 33961781]; SLC25A40 (BioGRID) [PMID 33961781]; SLFN5 (BioGRID) [PMID 33961781]; SPCS2 (IntAct/BioGRID) [PMID 26186194, 28514442]; STK11 (IntAct/BioGRID) [PMID 25640309]; TGFB1 (IntAct/BioGRID) [PMID 25640309]; TOR3A (BioGRID) [PMID 26186194, 33961781]; TSG101 (IntAct/BioGRID) [PMID 25640309]; TUBA1A (BioGRID) [PMID 33961781]; TUBA1C (BioGRID) [PMID 33961781]; TUBA4A (BioGRID) [PMID 33961781]; TUBB (BioGRID) [PMID 33961781]; TUBB1 (IntAct/BioGRID) [PMID 26186194, 28514442, 33961781]; TUBB3 (IntAct/BioGRID) [PMID 28514442]; USP54 (IntAct/BioGRID) [PMID 28514442]; ZNG1C (IntAct/BioGRID) [PMID 26186194, 28514442, 33961781]; ZYG11B (IntAct/BioGRID) [PMID 26186194, 28514442, 33961781].